17178894-Table2
Homo sapiens, Harmonizome dataset GeneSigDB Published Gene Signatures

Study: PMID:17178894
Link: http://genesigdb.org/genesigdb/signaturedetail.jsp?signatureId=17178894-Table2
Set type: PubMedID
Association: gene-PubMedID associations by PubMedID of publication reporting gene signature
Measurement: association by data aggregation

Genes (80):
ITGB1 PCMT1 GABBR2 APPL1 GGH PSIP1 MICOS13 NR1D2 ITGB5 FRAS1 PLSCR3 TAF1C THOC7 SCAF4 TMPO DNAJB9 ZDHHC9 ID4 RBM11 ASPH ANXA4 WDR27 HDGF SLC71A1 SLC39A1
CTNNB1 SMYD2 NR2F2 GALNT10 RPF2 RYK PLCG2 CHD1 VKORC1L1 LRP6 CORO2A CKAP4 AP3M2 SLC44A1 GPAM TNFRSF12A PYCARD PRTFDC1 ANKZF1 USP31 RCOR3 PTS POLR2J TRPC1 CDH2
CBLB MBD4 B9D1 CPAP SCUBE2 SUSD4 CYB561 ARMC10 EDIL3 GPR137B MRPL23 METTL25B ERLEC1 KIFC2 NAPEPLD PRELID1 E2F7 ITM2B P2RY2 CXCL16 PAQR3 PIK3R3 XRN1 PCSK9 WNT11
PRRT1 KIF22 NCKAP1 DIAPH2 PSMA7
